abnormal otic vesicle morphology
Mus musculus (genes given as human orthologs), Harmonizome dataset MPO Gene-Phenotype Associations

any structural anomaly of the paired sacs of invaginated ectoderm that develop into the membraneous labyrinth of the inner ear (Mammalian Phenotype Ontology, MP_0009806)

Link: http://www.informatics.jax.org/searches/Phat.cgi?id=MP:0009806
Set type: phenotype
Association: gene-phenotype associations from phenotyping studies of knockout mice
Measurement: association by various assays depending on phenotype

Genes (28):
- LMX1A (LIM homeobox transcription factor 1 alpha)
- CHD7 (chromodomain helicase DNA binding protein 7)
- EYA1 (EYA transcriptional coactivator and phosphatase 1)
- LMO4 (LIM domain only 4)
- CSK (C-terminal Src kinase)
- VANGL2 (VANGL planar cell polarity protein 2)
- GLI3 (GLI family zinc finger 3)
- GRB2 (growth factor receptor bound protein 2)
- TBX1 (T-box transcription factor 1)
- SIX1 (SIX homeobox 1)
- ALDH1A2 (aldehyde dehydrogenase 1 family member A2)
- HESX1 (HESX homeobox 1)
- FBLN1 (fibulin 1)
- FGF3 (fibroblast growth factor 3)
- CHRD (chordin)
- GATA3 (GATA binding protein 3)
- HOXA1 (homeobox A1)
- TCOF1 (treacle ribosome biogenesis factor 1)
- RDH10 (retinol dehydrogenase 10)
- FOXC2 (forkhead box C2)
- FGFR2 (fibroblast growth factor receptor 2)
- SHH (sonic hedgehog signaling molecule)
- GBX2 (gastrulation brain homeobox 2)
- PAX3 (paired box 3)
- DLX5 (distal-less homeobox 5)
- MAFB (MAF bZIP transcription factor B)
- APAF1 (apoptotic peptidase activating factor 1)
- CSNK2A1 (casein kinase 2 alpha 1)
